microRNA set: SLC30A9
Species: Homo sapiens
Database: miEAA, NPInter mature

microRNAs (45):
hsa-miR-103a-2-5p, hsa-miR-105-3p, hsa-miR-106a-3p, hsa-miR-107, hsa-miR-138-2-3p, hsa-miR-15b-3p, hsa-miR-16-2-3p, hsa-miR-188-3p, hsa-miR-1911-3p, hsa-miR-195-3p, hsa-miR-214-3p, hsa-miR-224-3p, hsa-miR-3129-5p, hsa-miR-3180-3p, hsa-miR-338-3p, hsa-miR-340-3p, hsa-miR-342-3p, hsa-miR-34b-3p, hsa-miR-371a-3p, hsa-miR-376a-3p, hsa-miR-376b-3p, hsa-miR-376c-3p, hsa-miR-4259, hsa-miR-4263, hsa-miR-4282,
hsa-miR-4330, hsa-miR-449c-3p, hsa-miR-450b-3p, hsa-miR-548a-5p, hsa-miR-548b-3p, hsa-miR-548c-3p, hsa-miR-548d-3p, hsa-miR-548h-5p, hsa-miR-548i, hsa-miR-548j-5p, hsa-miR-548n, hsa-miR-548t-5p, hsa-miR-548w, hsa-miR-550a-5p, hsa-miR-576-3p, hsa-miR-587, hsa-miR-595, hsa-miR-634, hsa-miR-766-3p, hsa-miR-944
